Organism: Homo sapiens
Source: Enrichr library ClinVar 2025
Set type: genes associated with a disease
Resource: https://www.ncbi.nlm.nih.gov/clinvar/

Genes (107):
- DSCAM (DS cell adhesion molecule)
- SLC12A5 (solute carrier family 12 member 5)
- KCNQ2 (potassium voltage-gated channel subfamily Q member 2)
- SLC13A5 (solute carrier family 13 member 5)
- ACTL6B (actin like 6B)
- HCN1 (hyperpolarization activated cyclic nucleotide gated potassium channel 1)
- KCNA2 (potassium voltage-gated channel subfamily A member 2)
- CUX2 (cut like homeobox 2)
- CACNA2D1 (calcium voltage-gated channel auxiliary subunit alpha2delta 1)
- UGP2 (UDP-glucose pyrophosphorylase 2)
- EEF1A2 (eukaryotic translation elongation factor 1 alpha 2)
- UBA5 (ubiquitin like modifier activating enzyme 5)
- DDI2 (DDI proteasomal shuttling factor 2)
- ITPA (inosine triphosphatase)
- CDKL5 (cyclin dependent kinase like 5)
- PACS2 (phosphofurin acidic cluster sorting protein 2)
- PARS2 (prolyl-tRNA synthetase 2, mitochondrial)
- TBC1D24 (TBC1 domain family member 24)
- LOC102724428 (salt inducible kinase 1B (putative))
- SMC1A (structural maintenance of chromosomes 1A)
- PLCB1 (phospholipase C beta 1)
- KCNB1 (potassium voltage-gated channel subfamily B member 1)
- FGF12 (fibroblast growth factor 12)
- ADAM22 (ADAM metallopeptidase domain 22)
- ARX (aristaless related homeobox)
- SNAP25 (synaptosome associated protein 25)
- ATP1A2 (ATPase Na+/K+ transporting subunit alpha 2)
- CPLX1 (complexin 1)
- KCNT1 (potassium sodium-activated channel subfamily T member 1)
- PNKP (polynucleotide kinase 3'-phosphatase)
- ATP7B (ATPase copper transporting beta)
- GABRA5 (gamma-aminobutyric acid type A receptor subunit alpha5)
- NECAP1 (NECAP endocytosis associated 1)
- ST3GAL3 (ST3 beta-galactoside alpha-2,3-sialyltransferase 3)
- AARS1 (alanyl-tRNA synthetase 1)
- ALG13 (ALG13 UDP-N-acetylglucosaminyltransferase subunit)
- RNF13 (ring finger protein 13)
- GRIN2D (glutamate ionotropic receptor NMDA type subunit 2D)
- PIGQ (phosphatidylinositol glycan anchor biosynthesis class Q)
- CACNA1A (calcium voltage-gated channel subunit alpha1 A)
- KCNT2 (potassium sodium-activated channel subfamily T member 2)
- GABRA2 (gamma-aminobutyric acid type A receptor subunit alpha2)
- ANGPTL3 (angiopoietin like 3)
- SCN1B (sodium voltage-gated channel beta subunit 1)
- SCN3A (sodium voltage-gated channel alpha subunit 3)
- YWHAG (tyrosine 3-monooxygenase/tryptophan 5-monooxygenase activation protein gamma)
- SCN1A (sodium voltage-gated channel alpha subunit 1)
- DEPDC5 (DEP domain containing 5, GATOR1 subcomplex subunit)
- NSF (N-ethylmaleimide sensitive factor, vesicle fusing ATPase)
- MAST3 (microtubule associated serine/threonine kinase 3)
- NEUROD2 (neuronal differentiation 2)
- ARHGEF15 (Rho guanine nucleotide exchange factor 15)
- GUF1 (GTP binding elongation factor GUF1)
- CYFIP2 (cytoplasmic FMR1 interacting protein 2)
- FRRS1L (ferric chelate reductase 1 like)
- GLUL (glutamate-ammonia ligase)
- SCN8A (sodium voltage-gated channel alpha subunit 8)
- GOT2 (glutamic-oxaloacetic transaminase 2)
- CNPY3 (canopy FGF signaling regulator 3)
- GPRIN1 (G protein regulated inducer of neurite outgrowth 1)
- DMXL2 (Dmx like 2)
- ATP6V1A (ATPase H+ transporting V1 subunit A)
- ARV1 (ARV1 fatty acid homeostasis modulator)
- NCF2 (neutrophil cytosolic factor 2)
- HNRNPU (heterogeneous nuclear ribonucleoprotein U)
- ARHGEF9 (Cdc42 guanine nucleotide exchange factor 9)
- STXBP1 (syntaxin binding protein 1)
- GABRA1 (gamma-aminobutyric acid type A receptor subunit alpha1)
- PIGB (phosphatidylinositol glycan anchor biosynthesis class B)
- PPP3CA (protein phosphatase 3 catalytic subunit alpha)
- SPTAN1 (spectrin alpha, non-erythrocytic 1)
- GRIN2B (glutamate ionotropic receptor NMDA type subunit 2B)
- UGDH (UDP-glucose 6-dehydrogenase)
- SLC25A22 (solute carrier family 25 member 22)
- GABRG2 (gamma-aminobutyric acid type A receptor subunit gamma2)
- ALDH7A1 (aldehyde dehydrogenase 7 family member A1)
- ACOD1 (aconitate decarboxylase 1)
- GABRB1 (gamma-aminobutyric acid type A receptor subunit beta1)
- PCDH10 (protocadherin 10)
- SLC25A12 (solute carrier family 25 member 12)
- FBXO28 (F-box protein 28)
- KCNH5 (potassium voltage-gated channel subfamily H member 5)
- CACNA1E (calcium voltage-gated channel subunit alpha1 E)
- CHRNA4 (cholinergic receptor nicotinic alpha 4 subunit)
- DNM1 (dynamin 1)
- GNAO1 (G protein subunit alpha o1)
- SYNJ1 (synaptojanin 1)
- CACNA2D2 (calcium voltage-gated channel auxiliary subunit alpha2delta 2)
- SZT2 (SZT2 subunit of KICSTOR complex)
- GABRB2 (gamma-aminobutyric acid type A receptor subunit beta2)
- GABBR2 (gamma-aminobutyric acid type B receptor subunit 2)
- PIGP (phosphatidylinositol glycan anchor biosynthesis class P)
- SCN2A (sodium voltage-gated channel alpha subunit 2)
- WWOX (WW domain containing oxidoreductase)
- GAD1 (glutamate decarboxylase 1)
- DOCK7 (dedicator of cytokinesis 7)
- GABRB3 (gamma-aminobutyric acid type A receptor subunit beta3)
- NTRK2 (neurotrophic receptor tyrosine kinase 2)
- TRAK1 (trafficking kinesin protein 1)
- RHOBTB2 (Rho related BTB domain containing 2)
- ATP1A3 (ATPase Na+/K+ transporting subunit alpha 3)
- AP3B2 (adaptor related protein complex 3 subunit beta 2)
- DENND5A (DENN domain containing 5A)
- SLC1A2 (solute carrier family 1 member 2)
- CDK19 (cyclin dependent kinase 19)
- MDH2 (malate dehydrogenase 2)
- PHACTR1 (phosphatase and actin regulator 1)

Set: DEVELOPMENTAL AND EPILEPTIC ENCEPHALOPATHY
